# regulation of macrophage activation

Organism: Homo sapiens
Source: Gene Ontology annotations
Aspect: biological process
Evidence codes: IBA biological aspect of ancestor; IEA electronic annotation; IMP mutant phenotype; ISS sequence or structural similarity; NAS non-traceable author statement

Any process that modulates the frequency or rate of macrophage activation.

Genes annotated directly (11):
- SHPK (sedoheptulokinase): involved in, ISS; IBA; IEA
- MFHAS1 (multifunctional ROCO family signaling regulator 1): involved in, IMP PMID:28471450
- CD200 (CD200 molecule): involved in, IEA
- PJA2 (praja ring finger ubiquitin ligase 2): involved in, IMP PMID:28471450
- CD74 (CD74 molecule): involved in, NAS PMID:12782713
- MYO18A (myosin XVIIIA): involved in, IMP PMID:25965346
- MIF (macrophage migration inhibitory factor): involved in, NAS PMID:12782713
- MCUB (mitochondrial calcium uniporter dominant negative subunit beta): involved in, ISS
- PLA2G10 (phospholipase A2 group X): involved in, IMP PMID:18511424
- SLC7A2 (solute carrier family 7 member 2): involved in, IEA
- GPR137B (G protein-coupled receptor 137B): involved in, ISS

Further genes annotated to more specific terms (47):
LRRK2, LRFN5, JUND, IL4R, IL13, LBP, HSPD1, CST7, CCL3, CX3CL1, TREM2, LDLR, FCGR2B, CALHM2, IL33R, SPHK1, IRGM, IL31RA, HAVCR2, TTBK1, SYT11, GRN, CEBPA, PTPRC, THBS1,
TLR4, PLA2G4A, TLR6, ZC3H12A, MIR145, SPACA3, NR1D1, TAFA3, KARS1, FAM76B, IL6, MIR142, TNIP2, MIR130A, NR1H3, STAP1, BPI, VSIG4, WNT5A, IL33, IL10, MMP8

Identifier: GO:0043030
Synonyms: regulation of macrophage polarization
Parent terms: is a regulation of leukocyte activation
Regulates: regulates macrophage activation
Child terms with annotated genes: negative regulation of macrophage activation (18); positive regulation of macrophage activation (29); regulation of microglial cell activation (18)
